microRNA: rno-miR-10a-3p
Species: Rattus norvegicus
Database: miRDB v6.0
Method: targets predicted by MirTarget, scored from 50 to 100; a score above 80 is most likely real

Predicted targets, score 80 to 90 (5):
Elmod2, Hoxc4, Krtap16-5, Mob4, Polr1h
